MP_DECREASED_LEVEL_OF_SURFACE_CLASS_I_MOLECULES
Mus musculus, MSigDB 2026.2.Mm, Mammalian Phenotype Ontology

reduced expression of major histocompatibility complex class I molecules at the cell surface

Exact source: MP:0001841

Members (9):
B2m Erap1 Prkdc Psmb8 Stat1 Stat2 Tap1 Tap2 Tapbp
